Disease: vestibular disease
Species: Mus musculus
Database: Rat Genome Database disease ontology annotations
Description: An inner ear disease that is located in the vestibular system.
Identifier: DOID:3426
Synonyms: vertigo, vestibular disorder; vestibular diseases
Parent terms: is a inner ear disease
Child terms with annotated genes: enlarged vestibular aqueduct (9); Kabuki syndrome (8); Bilateral Vestibulopathy (1); Vertigo (209)
Evidence codes: IAGP association of genotype and phenotype; ISO sequence orthology

Genes annotated directly (9):
- Gstz1 (glutathione transferase zeta 1 (maleylacetoacetate isomerase)): ISO from CTD PMID:18776599
- Gstp1 (glutathione S-transferase, pi 1): ISO from CTD PMID:18776599
- Srrm4 (serine/arginine repetitive matrix 4): ISO from CTD PMID:17613114
- Atp1a1 (ATPase, Na+/K+ transporting, alpha 1 polypeptide): ISO from CTD PMID:21269433
- Kcna10 (potassium voltage-gated channel, shaker-related subfamily, member 10): IAGP from MouseDO
- Espn (espin): IAGP PMID:10975527; ISO from CTD PMID:15286153
- Oc90 (otoconin 90): ISO from CTD PMID:21269433
- Myo7a (myosin VIIA): IAGP PMID:9680294
- Nos3 (nitric oxide synthase 3, endothelial cell): ISO from CTD PMID:18776599

Further genes annotated to more specific terms (224):
Dock8, Chrnb2, Eln, Mthfr, Aqp4, 1600014C10Rik, Kdm5b, Nprl3, Fbn2, Hspb1, Cars2, Mrtfa, Myh14, Emilin1, Chd8, Epha2, Lrsam1, Card11, Acan, Cps1, Opa3, Col4a4, Rfc1, Neb, Hnrnpu,
Cftr, Col17a1, Rabgap1, Pfkm, Scn10a, Fbn1, Mrpl44, Spata7, Kmt2b, Tnfrsf13b, Pccb, Stk11, Notch3, mt-Rnr1, Myo6, Spag17, Tnfrsf1b, mt-Nd4, Gjb2, Nlrp12, Zfp469, mt-Nd6, Spg11, Bard1, Diaph1,
Cdh23, Stag1, Tbk1, Cubn, Afg3l2, Gfm2, H2-Q4, Col4a1, Slc2a10, Slc39a13, Tlk2, Eno3, Alms1, Mpo, Pomt2, Kmt2a, Fasl, Fto, Scn5a, Dsp, Slc26a4, Ptpn13, Atp2b1, Lrba, Lzts1,
Tbx1, Tcf4, Ank2, Manba, Lyst, Zbtb24, Lig4, Prkg1, Cep152, Timcc, Nthl1, Coasy, Notch1, Strc, Stat1, Zswim6, Tnc, Aldh18a1, Dnah1, Csgalnact1, Myh3, Tenm3, Rabl6, Scnn1g, Ltbp4,
Cr2, mt-Ta, Ass1, Pole, Lrp4, Shroom2, Adamts2, Fas, Col5a1, Pcnt, Rfxank, mt-Atp6, Mylk, Mpi, Ush1c, Bmpr1a, Rint1, Med12, Col3a1, Eps8l2, Ryr2, Ash1l, Ntrk1, Ceacam16, Scn2a,
Fscn2, Kif1b, H2-Eb1, Sacs, Npr2, Hcfc1, Bicd2, Scn8a, Cdk5rap2, Polg, Foxi1, Col11a2, Tlr9, Cacna1d, Ryr1, Cdh1, Dtna, Spop, Braf, Hexb, Scn11a, Flna, Atp2a1, Chrna3, Kmt2d,
Otogl, Slc6a8, Kcnj10, Blm, Matr3, Kdm5c, Otop2, Chek2, Dnmt3b, Mpdz, Atp6v1b1, Aire, Siae, Adgrv1, Axin2, Col1a2, Lrp5, Acadm, Tgfbr2, Brip1, Dhx29, Hspa1a, Chat, Gucy2e, Prkar1a,
Nod2, Etfdh, Dnajb6, Brca2, Col11a1, Dnmt1, Dennd2b, mt-Co1, Col12a1, H2-M2, Mefv, mt-Te, Trpv4, Gfer, Kcna1, Lmna, Plod3, Pepd, Thada, Yars2, Triobp, Kit, Otog, Nadk2, Slc6a1,
Nlrp3, Sqstm1, Agl, Myo1c, Gnas, Pcx, Hexa, Gars1, Ltbp2, Pax3, Mybbp1a, Slc2a1, Pnpla3, Hcn4, Prdm16, Cad, Kdm6a, Cpap, Synj2, Clec16a, Dmd, Ryr3, Ptpn22, Arhgef28
